Organism: Homo sapiens
Source: Harmonizome dataset GO Molecular Function Annotations 2015
Set type: molecular function

Genes (35):
- AKAIN1 (A-kinase anchor inhibitor 1)
- AKAP11 (A-kinase anchoring protein 11)
- AKAP12 (A-kinase anchoring protein 12)
- AKAP13 (A-kinase anchoring protein 13)
- AKAP14 (A-kinase anchoring protein 14)
- AKAP17A (A-kinase anchoring protein 17A)
- AKAP19 (A-kinase anchoring protein 19)
- AKAP3 (A-kinase anchoring protein 3)
- AKAP4 (A-kinase anchoring protein 4)
- AKAP5 (A-kinase anchoring protein 5)
- AKAP6 (A-kinase anchoring protein 6)
- AKAP7 (A-kinase anchoring protein 7)
- AKAP8 (A-kinase anchoring protein 8)
- ARFGEF1 (ARF guanine nucleotide exchange factor 1)
- ARFGEF2 (ARF guanine nucleotide exchange factor 2)
- DACT1 (dishevelled binding antagonist of beta catenin 1)
- DACT2 (dishevelled binding antagonist of beta catenin 2)
- DACT3 (dishevelled binding antagonist of beta catenin 3)
- GSK3A (glycogen synthase kinase 3 alpha)
- GSK3B (glycogen synthase kinase 3 beta)
- KCNQ1 (potassium voltage-gated channel subfamily Q member 1)
- LRRK2 (leucine rich repeat kinase 2)
- MYRIP (myosin VIIA and Rab interacting protein)
- PJA2 (praja ring finger ubiquitin ligase 2)
- PKIA (cAMP-dependent protein kinase inhibitor alpha)
- PRKAR1A (protein kinase cAMP-dependent type I regulatory subunit alpha)
- PRKAR1B (protein kinase cAMP-dependent type I regulatory subunit beta)
- PRKAR2A (protein kinase cAMP-dependent type II regulatory subunit alpha)
- PRKAR2B (protein kinase cAMP-dependent type II regulatory subunit beta)
- RAB13 (RAB13, member RAS oncogene family)
- RARA (retinoic acid receptor alpha)
- RPS3 (ribosomal protein S3)
- RYR2 (ryanodine receptor 2)
- SOX9 (SRY-box transcription factor 9)
- SPHKAP (SPHK1 interactor, AKAP domain containing)

Set: protein kinase a binding
Interacting selectively and non-covalently with any subunit of protein kinase A. (Gene Ontology, GO_0051018)
Link: http://amigo.geneontology.org/amigo/term/GO:0051018
